Organism: Homo sapiens
Source: Harmonizome dataset ChEA Transcription Factor Binding Site Profiles
Set type: transcription factor binding site profile
Association: gene-transcription factor binding site profile associations from low-throughput or high-throughput transcription factor functional studies
Measurement: association by data aggregation

Genes (2433):
MYT1 FXYD5 KLHL27 S100A3 TAF5 ARHGAP25 SYCP3 MYOT MAMSTR PCDHGB3 CLIP4 SCD SNX18 CCNC VPS26C KDM2B SIX2 ITGB7 GPR17 PTPRO SENP2 CXCL11 TP53 VSNL1 LSM10
PRSS3 EBNA1BP2 LZTR1 ADD3 PPP1R2 ASNSD1 ZBTB45 AATF AEN TRIM25 JUP SHB FAM241A SCARB2 PCMTD1 ECE2 KRT84 TMEM59 ARHGAP30 MUTYH SGK2 LPL PLCD4 PRKAG1 NPLOC4
CEMIP HOXD9 ALPI TRAPPC9 METTL13 ENGASE UOX LGI2 LCP1 SGPP1 KDM7A CDK5RAP3 SYMPK REX1BD HAS1 PGBDF SLC1A2 WNT5A DDX19B PAN3 AICDA F2RL3 GRHL1 CRACR2B LURAP1
MINDY3 NELL2 NPW PNPLA7 FCF1 PLOD3 CNOT11 C11orf68 PDGFD H2AC1 RXRG REXO1 PRPSAP1 PPP2R2B SLC27A4 PEF1 SPHKAP RPL27A FOXN3 TYMP IBSP ERN2 CCKBR GRP SLC9A1
SLC25A19 KCNK3 ATXN7L3B ATG9B ZNF397 MS4A6A ELFN1 UNC119 TM2D2 NDUFB4 MCM4 PPP1CA RFC2 LTBP2 UGT8 TBXAS1 HOMER2 ABCB6 ADGRE5 CBFA2T3 THYN1 KDM5C FYTTD1 CCDC124 CST3
ASB3 SIRT2 LHX4 MSI2 MYO5B LSM4 HIF1A COL27A1 ABT1 GJC2 USP48 CCNL2 VEZF1 ERC1 GPR45 DNA2 INTS15 TFRC KPNA1 XPA DIRAS2 P3H3 FGF22 HAO2 WDR53
HMGA1 RSPO4 TTYH1 MEAK7 MTUS1 TRAPPC2L ZCCHC8 CD40 ATF7IP2 CDK6 MAP7 POLM METTL2A CPA1 CD300LD NUP155 P2RX2 DAP3 IFT20 GALNT7 ARHGEF10L OR1I1 RIBC2 LIAS ZNRF2
ENOX1 NEMF ASAH2 L3MBTL4 NTPCR PLOD1 MMP9 TUFT1 NLRP4 CLTA CERT1 WDR41 UFC1 ZNF213 PBK PRODH2 AUTS2 ANKRD28 ANKRD61 EVA1B CPT1C KRT14 PLEKHB2 HNRNPD IL24
RNF122 TYW1 HRH3 CWC15 MAST1 CAB39L CCT6A DPP3 ADM ABCA5 PKIB GIGYF1 FNDC3B BCL3 TXNRD1 PRSS38 RGS20 GCNT2 ARL4C TMEM8B CUZD1 PRMT6 ABL1 IL11RA RRP15
GALNT11 DNAI1 SMCO2 CDHR3 MANBA SERPINB11 SLIT1 DLD SH3BP2 NUP205 SLC35D2 TEAD4 SLC41A2 ECHDC2 DOCK5 ALDH4A1 LCAT TSKS ANP32E STRIP1 GAPT CNBP ARHGAP35 SLC20A1 ARRDC4
PCNP SLC27A2 ISG20 FLNC AFM COL16A1 INSL5 UGT2B10 ADD2 LRRC55 ATP6V1F MYH8 RELCH GLUD1 ZNF76 UNC13A ARID2 RPL38 NOL4 GYPA ARHGEF2 PELI2 ATP6V0E2 ANGPT4 AHSG
RGS3 UNC5A QRFP AP4M1 ANKRD17 IDE OXR1 PRSS12 FAM135A DMRTA2 AAK1 EEF1B2 JAZF1 LCN8 FOXC2 MEGF6 CDK9 ATG2B XRRA1 OR5V1 AP2A1 PRPF18 BCL2L2 MS4A2 TRAT1
RACK1 HNF4G SULT2B1 EBF1 PCSK2 FRY SLC48A1 RBM34 CNTN2 ZFPM2 MDN1 TCF7L2 PLCB3 SAMD12 MPP2 AFMID ADAM15 GJB2 MCU F7 GAREM1 TASP1 MAD2L2 TXLNB CASP6
RHAG PGBD5 VSTM2L COL5A3 SPINT4 RIMKLB NOSTRIN KICS2 HNRNPK ADD1 JAM2 SH3TC1 C2orf72 IL1R1 AURKC CIMIP1 H3-3B OR2T4 CD14 SNCA NKG7 REXO2 CFLAR LSM8 PTPN11
ERC2 MYADM TRIB3 TP53I11 KLHDC2 AAAS INPP4A MUC3A SPPL3 CD207 TMEM44 HOXB8 SLA2 EPB41L1 DPYS LHX5 IFI44 MMP24 VKORC1 RASGEF1A RNF169 PDS5A GPR137C ISL1 THAP3
CAMK2A GALNT9 AZIN1 SERPINA10 MARCHF5 SCUBE2 GGNBP2 CYTH1 TANC2 PTTG1IP CPNE2 RAB7A NRG3 RPS9 TGM5 RXRA CXCL9 APOH ANAPC7 PIH1D1 RHD DRG1 BLOC1S2 SLC5A10 SAA2
UCP3 PRKAA1 MYO16 SIDT1 ALOX5AP PSMB6 KCNIP2 DEFB127 LIMA1 SYTL2 GOPC ISG15 VWF IL34 GRK1 CALM1 SECISBP2L CYP2F1 GPSM2 CATSPERG GPHB5 SPATA25 USP35 ZNF454 MITF
MTA2 INO80C SGSM1 NAALAD2 BZW1 LORICRIN PPP4R2 LCK DCXR NR1H2 CDC23 CYCS SDHAF3 TMCC1 KDM1B RNF144B TLCD4 BTBD9 PCNT DZIP1 VWDE FZD5 AKAP13 MNMIP1 IGSF3
GABRG2 NYAP1 MUC2 HRC HIBCH TNS3 MACO1 SDCBP CRISP3 TSPYL4 DOLPP1 GGT5 RND2 LANCL2 TMEM53 SEMA3G EPM2A KCNAB1 MBP PRKCQ CHCHD2 NUP153 NMRK2 RCOR2 RHOF
NATD1 ZNF93 CELF4 PRR16 UFSP1 GSN KIF21B ATP6V1G1 MIDN H2BC8 FIGNL1 CFAP69 FUBP1 ADAMTS2 PLXDC2 SIRT5 OR4C15 PARD3 NCALD EGLN3 ARHGAP44 TRNP1 MYC TUSC3 ADGRA2
PDGFB CFAP161 CBARP CROT CIAPIN1 KLF5 CARD11 MIOX TFPI2 WSB2 NRARP LSP1 ARMCX3 RAG1 DEK ZSCAN20 ZNF442 SERPINB9 UPK3B NDFIP1 KRT26 KDM4B TTLL11 HOXC10 CCDC157
GPR139 IFT122 SLC35E1 TMEM54 CC2D2A SLC22A15 LDB1 SOCS2 GPR37 NRN1L PSEN2 ATP10D INPP5B NCAM2 SLC25A17 TSHZ1 CEP78 NPHS2 GCNT1 SLC16A3 CD2AP NELFB EPPIN MON2 DDB2
CHN2 AKR1D1 ONECUT2 SMG6 ELAVL1 NCOA7 SGO1 TMEM176B SBSPON CRY2 SMARCD3 HCFC1R1 RAP1B MDFIC KRTAP6-2 SLC23A2 SLC9B2 ANAPC1 XPO6 SAFB ZMYM1 GALNT18 ENDOD1 ARHGAP29 BRINP2
RIMS1 ZFP41 MAP4K4 CHCHD3 GIMAP1 SLC35F5 AARD OTP KLF15 SELENBP1 ANGPTL2 TAOK1 GLP1R H2AC25 CD151 OR10A3 NAA25 PADI4 SLC35B3 PNPLA6 CCDC38 KRT15 LRIF1 PTBP2 CMIP
ARF6 SDF2 PI15 PSAT1 OR52R1 CEACAM16 SLC33A1 SYCN NT5DC3 SLC22A8 BAZ1B LHX9 RRAGC BIRC5 PTN C1orf159 TRIM69 GRIN2A TADA1 USP54 FURIN FBRSL1 TFCP2L1 GSTT2 TNFAIP3
FER1L5 SCAMP3 UBAC2 OR56B1 MAP4K2 APOL6 DHX37 LYZ PCDHGA3 SMAD5 TOP6BL SFT2D2 TCF3 NIM1K NDUFA12 PTPRD FBXO6 CFAP74 NAV1 KRT86 RGS5 SLCO1A2 YOD1 OSGIN2 CEBPA
ZBTB7B LDLRAD2 ZNF608 IL12A EPB42 VSTM4 LDHD ZNF25 ELMO1 IL23R MALL HS3ST3A1 WDR89 SCP2D1 ATP13A1 H2AC6 NR1D2 IGF1 PWWP2A RANGAP1 RNASEH2A PPT2 MAST3 TMCO6 RSPO3
SOX12 ODAPH CDV3 PRKCA RNF144A ATL1 DCDC1 FHIP2A MRPS33 KIN SEC14L2 GPR162 ABI2 NDUFV2 SYNC MECOM RBFA CAP1 SHISA6 NIBAN2 HABP2 NEDD4L DCTN5 LIMK1 FAM174A
SPON1 NEU2 USE1 MSR1 NDRG4 ODF2 RAB15 MINAR2 RIOK2 GORASP2 PSPC1 LOC285423 BICD2 TAFA3 TRIM7 CREB3L2 TERT WDR35 LOC101929469 SOD1 KLF2 PAQR7 ARFGAP1 ACOT1 MUL1
CARS2 PVR CRYZ CD55 WDR19 SASS6 C14orf93 OSGIN1 LYAR EIF5A STIM1 NUCLEOLIN TRAP1 SS18 PPIL1 MISO1 HASPIN MCM10 IL11 FGFR2 OTUD7B FAM124B IMP4 MAEA RXFP4
MDFI THBS3 H1-5 RARG CDK14 LRPAP1 DNAJC6 LONRF2 BTBD10 PALM2AKAP2 ABRAXAS2 ASGR2 TBATA SFI1 KRTAP6-1 CABP5 FOXL1 GTF2H3 RRBP1 IRX4 FXR1 ELANE ANXA8 OAS1 TEX22
NUDT15 PHTF2 CLPB CARD10 GLUL MPZL1 CD200R1 OGDH GCGR DXO CIDEB SLC17A7 H2BC6 ZNF729 CENPC SDK1 CIPC MRPL42 SHROOM3 MDGA2 POP1 NAA40 REG1A PAWR BTNL2
NCOR2 ENG DEFB114 MOB3C RC3H1 PGM2L1 EPC1 OR11H4 INAVA VPS18 TRAM2 EML5 HNRNPUL1 NBL1 ZSCAN5B BIK PTPRE FGFR1OP2 DMTN CORO2A BPI SLC6A2 GABARAP COL4A2 NARS2
SPPL2B MFSD6 SPTSSB PCNX4 RADIL WIF1 HAPLN2 ATP6V0D1 IL17RD LBP PDE10A LPAR6 OR52W1 TRPM1 RPL37A RB1CC1 SMUG1 EFNB3 SOWAHC SMC6 NIN DSTN OXCT1 CNRIP1 SRXN1
ELAVL4 TTBK1 WNK2 OR2B6 OR6C76 SLC22A3 PLD5 CTBP1 RAB27B RNF183 DDX56 PHF21A AOAH FSCN1 PCGF5 ITGA3 SGCB TYROBP GATA6 WNT10B OR56A3 PADI1 LDB2 CHST10 FLG2
PITX2 DLGAP4 MYL1 PPP1R16B WNT7B CDK2AP1 ANKRD23 NUP133 VPS37D ANKMY1 WWC2 FAM110B ENPP1 TELO2 RASSF8 SLFN12 CABP1 SEC24B ZBED4 RAC2 HAVCR1 SPIRE2 AXIN2 ATPSCKMT OSTC
GPR176 TRPM2 MATR3 SDC2 SH3BP5 ZNF628 ADRA1A SNAP29 RTN4 AGPAT2 TMEM45A KRTAP4-9 TRIM34 C1QC CYP27A1 SAFB2 MICAL3 COPE MPPED2 CIMAP1D NHERF2 TMEM100 DESI2 RALGAPA2 GINS2
AFG1L NUP160 MATN4 RAP1GAP2 RPS13 ADAM1B VPS41 FBXO15 TRIM44 PEX12 SFN TIMM13 RORC TOGARAM2 OR5D14 TACR1 TMEM65 SAP30BP PROP1 TXN2 LRRC72 SAMD4A MSRB3 KRTAP5-4 THEM4
COLGALT2 ANK3 PABPC4 MARK1 KLHL24 RFX5 SUN2 SREBF1 RRP1B LRRC8D DRGX GGTA1P PSMA5 KRT34 ZNF260 HACL2 SLX4IP RNFT1 ABRAXAS1 MAP2K3 PTDSS2 ADGRF1 SALL1 KRT5 KLHDC4
ZBTB12 PLA2G4F GOLGA1 NDST2 CD248 YWHAG CALHM6 UNC5B KCNH8 BTF3L4 TMEM119 TSSC4 ARL5B SFRP2 TNXB TSPAN5 IL3RA RPL21 PTH2 SMYD2 SLC12A7 SLC12A2 PDGFRL CHUK PADI3
TNFSF11 SERP2 GSTM3 C5orf63 SUZ12 CD37 MED15 CPE BORCS6 RPF2 RDH16 CLSTN1 EIF3H LYPD6 ADAM12 FCGRT PHF10 RASGRP2 CALB2 SNX31 MADD KIAA0753 IKZF2 GTF3C3 GATA5
PHACTR3 WDR75 LRRC63 WIPF2 PAQR3 TM4SF20 OR52B4 RNH1 CCDC180 PDSS2 ZDHHC12 PLPPR5 IRF2BPL MAP3K7 ATP2B2 LRRC52 ASIC2 ADAM17 ELK4 RPL29 RAD23B UBE2V1 PPIP5K1 CRTC2 BLOC1S6
ZNF705A RBCK1 CFAP184 STX6 APBB2 ZNF513 USP10 ARAP1 UGT1A6 LCMT1 PDCD2 CEP41 C19orf47 SWAP70 MVB12B DPYD ABTB3 BCDIN3D TBC1D12 MPRIP SCAMP4 ADAP2 RFESD GPR26 SFMBT2
PSD3 XKR7 KCNA5 PGF SLC9A4 ZNF646 COL6A1 CCDC91 CCL2 ARHGAP24 MADCAM1 ANKRD55 DOCK9 IFT56 TPK1 GNG12 OAS2 NXPH2 RAB10 TTC27 COX8A TBC1D32 FBF1 PPEF2 DEFB4A
PDE12 DTNB XRCC5 MMP2 SLC46A1 NMRAL1 ACVR2A CRABP2 CCDC169 DDX21 MET ACTR2 TMEM161A CYP2C18 SLC35F4 SNTN RTP2 THRB ISCA1 F13B RETREG1 EPS8L2 RNF43 SLC35B1 PALMD
NPHP4 CATSPER1 SFXN5 IFI44L CCL22 ADRA1B TTC34 ATOH7 HKDC1 PTPRZ1 GNAS ABCF2 CMAS DLL1 ACOX2 RUNX1 LOXL3 ZBTB21 MAP7D1 NOAZFP OR2AT4 TARBP2 JPH3 SERPINA1 H4C8
TNFAIP6 FAM3D SH3GLB1 MPPED1 PILRB DYNC2LI1 DSPP ESPN IRAG1 FAM50B CDRT4 CYLD LDLRAD4 ZNF710 BPGM WIPI2 STC2 SPP2 EED BOLL REEP5 LAT EN2 CNOT6 LYRM1
TICAM2 OTOF DDI1 NSFL1C FGD4 CDK11B AGA ASPNAT PNPO EVI5 LMO3 MMP7 AFG2B UNKL CD8A RAB3A TECRL CCDC39 TPPP3 KLHL20 ZBTB11 DAAM1 CSF2RBP1 TMCC2 TESK2
ANKRD53 MTMR2 TNFRSF17 KCNE1 CDC34 ZC3HAV1 DECR2 CNNM4 PRDM10 RPL7A TACR2 ZNF616 ETHE1 GLT8D2 SLC7A13 OR7C2 FASN CCNG1 TPTE THPO AHCYL1 SLC34A2 PID1 LY6G5B SLC9A5
OR10X1 SPEF1 EPX TM4SF1 KIF2C ALDH18A1 EIF4EBP2 LETM2 ANO2 ANLN MED28 MSC MGAT5B PSMC5 GRB7 GABRA2 TENM4 SCHIP1 WDR33 LYPD2 PLEKHA7 ENHO PTCH1 MYO7A OR52H1
AKAP19 LEAP2 DBX1 ZNF667 POU3F2 SMG9 PHYHIP ASZ1 SNRPA TRAPPC6A SVIL TBC1D20 P2RX5 MPC2 CDCA5 ITPR1 OR2A25 PAX8 SCRG1 MAPK10 ZDHHC16 COL20A1 KIFC1 YPEL5 APOBEC3B
MUC5B RPRM SERINC5 HIC1 B3GNT8 PIK3C2A BEND7 SLC28A1 BEND5 TMEM201 DGCR6 PLCXD1 TRMT10B CDS1 LHB TSPAN13 NUBP1 CLDN8 DENND2D PCDHGB7 H4C14 ELAVL2 WNT6 AHI1 TEK
TPD52 ZNF385B RHOH UAP1L1 GEMIN5 ENDOV TMEM258 SIPA1L3 PPP2R5B VPS16 CTNND2 MCPH1 KANSL2 TRIM16 EFHB PFKFB2 TLK2 KCNA2 ADAP1 TGS1 PHC2 CHAMP1 BNIP1 CAPN13 FBXL18
CDC42EP1 INCENP TYW2 OR4D10 PRL FGFRL1 BLTP3B KBTBD3 CNDP2 AMER3 STAT1 SLC4A1AP SVOPL CCDC136 FLVCR1 ETFBKMT C11orf97 KLK11 SPATS2L CHST15 ZIC4 DYNLL1 ELN ACOX3 JPH1
LARP1 VSX1 FARP1 COX11 CDKN2A SMURF2 LRPPRC RALB ASPDH ASB6 COL15A1 NSRP1 OR6P1 FBXO46 PLA2G10 MMEL1 PHAF1 TMEM160 ALKBH6 QDPR PKD1L2 ZBTB9 ZFP30 PTK6 OR9Q1
PIK3CD PARN ANKRD13A SP8 COXFA4L3 VPS25 STEAP1 SOX2 EZH2 TSHZ3 DAB2 ARF1 TBC1D24 CPA4 TENT2 ANKRD16 UCMA ABLIM1 TMEM121 SEC13 RNF114 PIP5K1B NSUN7 TRIP6 UBASH3A
RMND5A UGT2B7 BOLA1 MTERF1 LAPTM5 CARNMT1 MFAP2 FGF18 COL18A1 GRIN2D NALF2 FBXO31 PATZ1 RNF44 SNRNP27 TMCO4 SCN9A STRADB SPAG9 FBXW7 SENP7 EXOC7 S100B OSR2 HLX
ASF1A ROMO1 WDR5 HVCN1 TUBB6 TMEM116 SPNS1 CRYBB3 FOXN1 CLEC4D FASTKD2 ADSL FN1 DUSP26 STARD5 HSPB1 C5orf15 TRIM47 IPPK LMAN2 LRRN1 HELLS PPP1R18 HMGCS2 CCL17
PPP3R2 SMARCA2 IRF3 RANBP2 GPR37L1 NRXN2 TTLL8 TIMMDC1 GAS7 ZCCHC10 CLRN3 CCL21 SEC16A MMD PODNL1 BCAS1 SLC22A23 PTPA NUDT3 BUB3 GDNF TIPRL SLC8A1 DNM1L REPS1
HSH2D HLA-A IGF2 PTGDS STARD10 POLD3 LHX6 DNMT3A CPEB1 PNLDC1 ENTPD7 PPM1E EXOSC3 CEP170 SYNPR CREB3L3 PPP3CA CLCF1 MXD4 ZNF316 KCNA1 FKBP9 SYT11 CUEDC1 FBXL15
PPT1 PACS1 MYEF2 FRYL POU6F1 TSHB TRRAP RFX2 OSBPL1A COL5A1 SH3BGRL3 ANXA11 TUBB4B CDA MLC1 PPIH TAB1 FGF5 SAMM50 ZNF787 CTCF CCL3 VEPH1 UGCG TMEM185B
NISCH INMT WFIKKN2 AHNAK URM1 LRRFIP1 TLR6 ELMO2 MAPK9 ZEB2 COX8BP PDCD6 FLRT2 BHLHE40 USP29 PPP4R1 ASB4 PRR14 COL24A1 NIPAL2 CALCB GPR141 ATP2B1 SEMA5A DICER1
SNW1 MRTFA TERF2IP SOX6 CFDP1 MLXIPL ETS1 TAAR6 SLC5A2 CYB5B BRD2 SDK2 GPATCH4 GARNL3 PFDN5 FCRLA ROGDI PCDHB2 RIN2 GTF2H4 MAPK8IP1 DAZAP2 GPR6 H2BC4 BMAL1
PSMC6 ZNF276 RPAIN ZNF507 ZNF286A MLF2 H3C6 PSMD13 MT4 NOP9 NUCB2 RPS6KA1 GALNT2 TMEM131 KDM4C TMIGD1 FAM163B SYN2 PABPN1L ELAPOR2 CCDC66 GABARAPL2 DRG2 TANC1 CACNG3
POLR1A RGS10 MS4A7 CBX6 SLC27A1 INSIG1 PEBP1 LARP4B ZNFX1 SAC3D1 PLAC9 RAN CDYL SFMBT1 GPC6 RUFY1 SMARCD2 KLRK1 MIER2 ITGB4 UGT2B28 RNF34 PPP6R3 EPHB3 MIMS2
USP14 ALS2 TMEM132A EPRS1 DPY30 ZNF324 SLC8A2 PHKG2 NLGN1 BCL2L1 PJA2 POLI GCLM LTBP1 HHAT HHLA1 NTRK3 ATP10A C1S NRROS RHOJ TTLL3 MRPL30 ZG16 NR1I2
CAPN3 PTPN6 RNF14 SCUBE1 IL31RA TOR1AIP1 SLC14A1 DDX17 C16orf95 DGAT1 SLC23A1 WNT10A CLEC5A SPATA20 ZBTB32 SBNO2 SLC44A2 CYP46A1 MKI67 HIRA STK17B RAB25 PLEKHD1 HSD3B7 PAN2
SHBG MGST2 ATOH1 SMURF1 ZDHHC8 YME1L1 COL9A2 PCDHGA1 GUCY1A1 C10orf90 SSC4D ETS2 EIF3C CLIP1 SLC2A10 CEP57 PBRM1 GZF1 LAMC1 AP3S1 WRAP73 CRYBA1 H2BC3 SETD5 NRXN3
RFK MYO1F NME7 ITGB2 SIRPB1 OCA2 EGR1 LRRN4 ABL2 SAA1 NDUFB7 COQ4 RAB3B TPD52L3 SLC34A3 MICAL2 C2orf69 SARS1 BSND MED17 UPP1 MLPH GIPC2 BHLHA15 IK
BCO1 DENND6B TOP3B GPRIN3 MAPT RPS3A RFXAP NRIP3 DBP SBSN BCAR1 FAM162B TNFSF10 SLC30A1 RPL23A SUMF2 DEPTOR SPATS1 MRPS28 OR51E2 SORBS1 RPS11 IGSF9 C4orf46 UBAP2L
HTR2A B4GALNT1 ARHGEF4 ZMYND8 DDI2 FNDC7 SEMA4D FGF23 IDH3B PSMC2 GSAP IRF8 KCNRG SLC25A51 ATP1A3 CASP7 PRAM1 FERRY3 SNRNP48 KSR1 DLK2 TMEM140 NDST1 EHD4 DDT
LPP ERI1 AFG3L1P PROSER2 FBXO3 CTDSP2 KDM1A KLHL32 CABP7 IGFBP5 LRBA RPN2 ETF1 OMP PLXNA4 C1orf21 TMEM106B WDR43 C2orf42 RMDN3 UBALD2 PLBD2 PAG1 RING1 GAD2
ASAP3 CSNK1G3 FTCD CYP7B1 FGF3 PROCR SLC71A2 TOMM40L TEX46 LHX1 PRKACB ABHD17B ATP1A2 ADAM8 RPS6KC1 SND1 PPTC7 SH2D4B NAA35 C6orf118 PDE2A CCDC125 PPA1 BAHCC1 WFDC3
UPF3A HS3ST5 HCRTR1 RAB5C KSR2 SGCD CCN4 ZYG11B SYT4 RPIA PDYN ATXN2L SDR9C7 MEGF9 FAM209B ACCSL KYAT1 RAB1B ACOT7 ADAMTSL1 ACSM2A BMP1 HDAC4 GALNT5 SALL4
RNF20 FSTL4 ADGRL1 FGD5 KCNIP4 ZSWIM5 FPR1 SARDH AGER RAB17 C1orf216 ADAMTS1 CLNS1A REPIN1 POLR3F MINDY1 VGLL4 ALX3 IGFALS PPIA CLCN7 CD82 PTGER4 INSR ARSB
GTF2I PDZRN3 IL36A LINGO2 QKI STYK1 CMKLR1 ADAMTS8 NPAS4 SMOC2 DNAAF6 SIM1 PTPN18 HOXB3 SPTBN1 PTP4A1 BET1 SNAPC4 CUEDC2 SLC38A8 NOL3 UTRN TFDP1 KLK6 ANGPTL1
SYNPO R3HDM2 THUMPD2 SURF6 ARG1 TMEM196 TEX15 PRDM5 OTOP2 GABRB2 EEF1E1 CCNG2 CES5A IFNA5 FLCN ZFYVE16 CPNE6 ARHGEF39 NDUFB5 TUBD1 PRUNE2 COL13A1 SCARA3 NHSL1 EN1
HIGD2A MRPS11 GRHL2 UBE2E3 ARHGAP18 TYRP1 IKBKB GP2 MYT1L TRIM28 MED25 ELL2 GLRX2 RASIP1 CLASP1 XAB2 UNCX ICA1L GRAMD2B C16orf54 TPRG1L SCPEP1 CYP2C8 PASK CXCR2
CEP295NL RSPH3 RNF126 ADH1A PROKR1 DBNL PXDC1 CCIN NDUFA9 SCLY ADAMTS17 ACCS PP2D1 TNRC18 PMP22 M6PR NPR1 SLC18A1 GDPD1 EIF2AK4 NPM3 GFI1 LZIC MIB1 NOS3
HLA-DRA CXXC1 LIG1 SLC25A35 PRAP1 DCP1B EDAR UBR1 VPS37B PKLR GSTM5 SLC61A1 SPRR2D LRRTM2 CREB1 SRSF3 CH25H EFCAB14 PIGS PPP1R9B UBALD1 URGCP ZSWIM3 ARHGAP22 CASP4
VAV1 NUDT1 UPK3A CDC37L1 HESX1 APOD DDC KAT6A SGMS1 DUSP10 TACC1 TRAPPC12 DCTN6 STRBP TMEM52 ELMOD3 MTMR10 TRIM2 FUBP3 SERTAD2 CCDC126 ZNF226 TXNL1 FHL3 DNER
SETMAR MGLL CAV3 SPMIP3 OBSCN GAL3ST2 FBXO43 UHRF2 TOR3A SLC5A8 PLEC SLC33A2 CD27 TRIM8 CTSZ YWHAZ ABCG2 ZNF566 SSPN POU6F2 TAS2R38 IPO4 CCDC70 ILF3 KPNA3
CCDC81 GPATCH11 ERRFI1 TEKT2 ZNF18 ACTRT2 H2BC11 SIPA1L2 PABIR1 MICB RDM1 SHANK3 IL25 UBE3C SLBP CDHR5 FNDC11 ERLIN2 NKAIN4 ASH2L SLCO5A1 MYH14 ABCF3 RPS23 AMBP
TGFB2 KRT8 IL6 NFIB XKR8 FOLR2 COA5 KBTBD11 ARL14 SPMIP4 PHOSPHO1 ABCB10 NEK1 NR2F6 TRAF3 OR13F1 CD8B ZHX3 SELENOW GABBR1 BAP1 TNFRSF18 HCST PTPN12 ELMOD2
UNC93A PCYOX1L FHIP1B CRACDL PIAS2 LGALS9 FTL COL28A1 RUNDC3B HNRNPF KRTDAP FAM178B MMP21 HIP1 C1orf115 SRC CEP250 GSS ARHGEF10 BRPF1 RHBDD3 COMMD2 BTRC RARS1 PLK4
ABHD6 DNMT1 LGALS3BP OPRK1 ARL8B SKIDA1 SHC2 PTPN5 KCNJ6 CUX2 TOGARAM1 MTERF4 ACADM FAM13C FBXW5 NANOG OMA1 FST SYT16 COX6A1 ARRB1 IL23A STARD9 PA2G4 DHX9
MTG2 UBE3B DNAJC27 POLRMT CD180 PGCKA1 MYBPC1 ITGB1 ITPR3 AVPI1 TTLL5 DHCR7 PTPN14 MAPK4 WHRN ARID1A RER1 CASQ2 OR11H6 GPR84 LINS1 NCBP1 ZNF358 LSG1 IL40
PRR30 TMEM165 BBOX1 STAP2 QTMAN KLK3 MARCHF9 COG7 PRR5L COLEC12 RPP14 SLC39A8 CASC3 LIM2 CLDN23 ZDHHC7 SPRING1 ANKRD6 CLCA4 RNF19A DRD1 WBP1 RPRML PPP6R2 CCDC80
TGFB1I1 ALDH1L2 IER2 CBLC CREB5 DYRK2 NCS1 U2AF1 NTNG1 EPYC NPB HK1 RNF130 C2orf76 TRAPPC14 CRISPLD1 SIPA1L1 CCHCR1 CLVS2 MUSTN1 PIK3R1 NFATC2IP CNTN1 QRICH2 PCDH17
DRD3 CCDC7 ZNF385A B3GNT1 METTL4 TTC14 DMKN OR51I2 PC PSAPL1 F2 NHP2 SP110 CFAP91 SACK1D TWF1 EDF1 NFATC3 UBE3A PRMT8 CLCA1 MYOF SECTM1 AIP FUT2
WNT2B HAUS2 BMI1 ENO2 SCN7A PON3 NINJ1 RALGDS NEUROD2 CLPTM1 GP5 CLGN AP2A2 PDE3A BSCL2 COL1A1 ATP8A1 F2RL1 TMTC1 FRA10AC1 PGLS GDPD3 MICOS10 PRPF38B LYPLA1
RNPS1 SRSF11 C9orf50 PIKFYVE MMP10 MAB21L4 PKD2 HFE IGF1R VAV3 TRIM24 CD6 SNF8 RPS6KA2 BTBD1 CCT3 FGR ZKSCAN3 CNNM3 PITPNC1 IFITM5 PTPRR CLIC4 OSMR ERCC8
STAB1 DGKG NHERF1 TSC22D1 LRRC39 CCNA1 ISX ABR FGFBP3 CELF2 HTR4 FADS1 CLK1 GHSR ITGAV PLEKHA6 ZNF536 MYLK ASB15 CTBP2 APOC2 GPR132 KRT80 CNPY1 PPP1R13B
FUT8 PFDN4 CX3CL1 HAND1 TRIM21 PRPF31 STX2 DNAH14 MGA SNRNP200 GPR88 MRPL27 RPS27 GALNT6 CARD19 C19orf53 CIB4 TBL2 ORAI3 TGIF2 RPP25L ABTB1 MYNN APBA3 VEGFA
H4C12 JSRP1 ACIN1 PLA2G5 GABARAPL1 ACTN1 ALG1 SRSF4 ELL3 SUSD4 B4GALNT2 CD70 DLGAP3 CKAP2L ABCC8 GIPC3 WNT11 SNX11 GABPB2 LYPLA2 NALCN VPS50 FABP9 KYNU TAC4
SDR42E1 PKP2 VMO1 RANBP9 TGM6 FGD3 RASGEF1C BRI3BP EPS8 POGK ANKLE2 ATG16L1 TIGAR KATNIP SYF2 MICALL2 SPTLC1 EBF2 ST3GAL3 BTBD3 SLC38A1 USP1 HGSNAT LOXL4 TRPV5
DNMT3B PDS5B BCL10 NDUFS6 LITAF CELF1 DCAF10 AHCTF1 MAP3K13 ATF5 VSX2 BCL7A GNG8 MUM1 ANXA4 DIPK1C OR52K2 TMEM169 FBN1 STOX2 RMND5B ZUP1 HSP90AA1 PODXL2 ZNF428
AP3B1 RCAN2 DHRS7 PFN1 EXO5 C19orf44 EPHA2 STYX

Gene set: MYC-19915707-AK7-human
Study: PMID:19915707
